prenyl-FMNH2 biosynthetic process
Escherichia coli K-12, Gene Ontology annotations

The chemical reactions and pathways resulting in prenyl-FMNH2, an essential cofactor for the decarboxylase enzymes UbiD and Fdc1.

Identifier: GO:0120232
Synonyms: prenyl-FMNH2 anabolism; prenyl-FMNH2 biosynthesis; prenyl-FMNH2 formation; prenyl-FMNH2 synthesis; prenylated FMNH2 anabolism; prenylated FMNH2 biosynthesis
Parent terms: is a ribonucleoside monophosphate biosynthetic process; is a ribonucleotide biosynthetic process; is a flavin-containing compound biosynthetic process
Aspect: biological process
Evidence codes: IGI genetic interaction

Genes annotated directly (1):
- ubiX (flavin prenyltransferase): involved in, IGI with UniProtKB:Q03034 PMID:25647642
